Organism: Homo sapiens
Source: miEAA, NPInter precursor

microRNAs (7):
- hsa-mir-137
- hsa-mir-148a
- hsa-mir-148b
- hsa-mir-24-1
- hsa-mir-32
- hsa-mir-6838
- hsa-mir-98

microRNA set: NONHSAG000469
